Organism: Homo sapiens
Source: Probes & Drugs

Targets (5):
- CKS1B (CDC28 protein kinase regulatory subunit 1B): biochemical pActivity 4.44
- HSP90AA1 (heat shock protein 90 alpha family class A member 1): biochemical pActivity 5.29
- PF3D7_1443900: biochemical pActivity 5.05
- SKP1 (S-phase kinase associated protein 1): biochemical pActivity 4.44
- SKP2 (S-phase kinase associated protein 2): biochemical pActivity 4.44

Compound: Adaphostin
